Disease: sarcosinemia
Species: Homo sapiens
Database: Alliance of Genome Resources disease annotations
Description: An amino acid metabolic disorder characterized by increased concentrations of sarcosine in plasma and urine that has material basis in homozygous or compound heterozygous mutation in the SARDH gene on chromosome 9q34.2.
Identifier: DOID:0112307
Synonyms: deficiency of sarcosin dehydrogenase complex; deficiency of sarcosine dehydrogenase complex; demethylation defect of N-methylglycine; hypersarcosinemia; SARCOS; SARCOSINE DEHYDROGENASE COMPLEX DEFICIENCY
Parent terms: is a autosomal recessive disease; is a mitochondrial metabolism disease; is a amino acid metabolic disorder
Evidence codes: IAGP association of genotype and phenotype

Associated genes (1):
- SARDH (sarcosine dehydrogenase): implicated, IAGP
